FOXN3 (forkhead box N3)
Homo sapiens, ChEA3 tissue library, pancreas

Content: genes co-expressed with the factor in samples of this tissue

Co-expressed genes (300):
NCOA1, KAT6A, SH3BP5, BRAF, EIF4E3, PHC3, MARF1, BICRAL, GPRIN3, PDS5B, DENND4A, KDM7A, SETBP1, XRN1, MEF2A, SETD2, CCSER2, AFF1, CREBRF, KMT2C, USF3, ELK4, ANKRD13A, ZCCHC2, PHF3,
SENP6, FAM117B, HELZ, ZC3H6, PCM1, ARHGEF12, MTSS1, TAB2, HECA, TRIM33, RASSF5, SSH2, CYFIP2, HIPK1, RAP1A, KLF12, STAT4, YY1AP1, ANKRD17, NIPBL, PRDM2, WAC, SOS1, SATB1, PIK3C3,
MTMR10, GAB2, BRAP, TCP11L2, CEP68, GATAD2B, MYCBP2, ASH1L, ATXN1, CNOT6L, SMAP2, SIN3A, PARP8, SNRK, ZEB1, PELI2, SOS2, GIT2, RASGRP1, MBD2, TET2, BACH2, RICTOR, LATS1, EPS15,
NUDT3, SMARCA2, USP25, RORA, KCND3, PRKCH, GNAQ, CDC42SE2, ZFP3, EIF4G3, TOX, C1orf21, YLPM1, SAMD3, RUNX1T1, CDC14A, RC3H1, KDM4C, ZNF275, WNK1, ELF1, PNRC1, RABEP1, RSBN1, PRR14L,
ATXN7, ITPR1, INO80D, SIK3, AGO4, CEP120, LRRFIP2, ZNF106, ZFP28, EMSY, MBD5, HIVEP2, TAOK1, RBM33, USP15, MIMS2, PRKD3, LMO2, MAPRE2, NHSL2, USP34, APC, NFATC3, SEC24B, CRTC3,
CBLB, FKBP5, C1orf162, PDK3, RPRD2, ITSN2, GRAP, IPCEF1, SNAP29, PHF21A, ERC1, PIAS1, IK, CNOT4, ZNF33A, ATG2B, MAP3K2, DPP8, SHE, ARID1B, AKT3, MXD1, YTHDC1, ZEB2, LDB2,
PPM1A, FOXO1, JAZF1, BCL2, HIPK2, JARID2, EPB41L3, ANKRD44, ATOSA, FRY, COBLL1, BRD10, PCGF5, CYRIA, UBE2J1, ZNF800, PPP1R16B, EP300, SLAIN2, GAB1, GIGYF2, TUT7, NSD3, BCOR, MPP7,
PUM2, UTP3, MIER1, CTD-2370N5.3, HIPK3, SYNE1, TACC1, SECISBP2L, NCOA2, BBOF1, PCMTD1, ARHGAP31, AC093642.5, SFMBT2, MXI1, EIF4ENIF1, MYO5A, ABCB4, ZNF148, PXK, RAB27A, TRAF3IP3, SHOC2, NR2C2, S1PR1,
SLC2A3P1, MYCT1, MTRNR2L8, IQSEC1, JMJD1C, BLTP1, SLC8A3, DOCK10, TBCEL, BCL2L11, BRD7, CD180, SNX18, IDS, RCOR3, TSHZ1, NR3C2, TNKS, BCL6B, ARHGEF3, MAML3, ERG, VAV3, CCNI, ARHGEF6,
SESTD1, EPC2, CD160, TMF1, LRRC37A16P, EPB41, KAT6B, GIMAP6, GPATCH2L, DCAF10, USP3, RAB8B, FHIP2A, RNF111, CLIP3, GIMAP5, TAF1, PDCD4, FBXL3, VEZF1, RAB22A, MTMR3, ZNF510, VCPIP1, AC007256.5,
GRK3, LCOR, CELF2, ZNF175, RFX7, PPP2R5C, MARCHF8, PALM2AKAP2, CYTIP, ETS1, MAP1A, RNF150, MED13L, RPS6KA3, VPS13A, TMEM170B, TENT5C, FOXP1, FAM117A, FYN, GIMAP7, CYLD, RYBP, LCP2, DOCK8,
NFATC2, TMOD1, ARL15, NLK, ARHGAP15, ZNF366, ARHGAP25, LIN54, KAT2B, GNA13, RASSF2, ARNT, TRAPPC10, TIGIT, IKZF1, FAM167A, APBB1IP, RCSD1, UBN2, AKAP6, TAB3, GPR65, ANKRD12, RP11-274B21.1, LRRC4
